Organism: Xenopus tropicalis
Source: Alliance of Genome Resources disease annotations
Evidence codes: IEA electronic annotation

Associated genes (1):
- unc13a (unc-13 homolog A): implicated via orthology, IEA based on UNC13A (Hsa)

Disease: neurodevelopmental disorder with hypotonia, epilepsy, and absent speech
An autosomal recessive intellectual developmental disorder characterized by infantile hypotonia, profoundly impaired motor and cognitive development, absent speech, and early-onset seizures that has material basis in homozygous or compound heterozygous mutation in the UNC13A gene on chromosome 19p13.
Identifier: DOID:0061252
Parent terms: is a autosomal recessive intellectual developmental disorder
